# biological process involved in interaction with symbiont (GO:0051702)

Organism: Homo sapiens
Source: miEAA, GO Annotations indirect mature

microRNAs (79):
- hsa-miR-548ap-5p
- hsa-miR-3941
- hsa-miR-548n
- hsa-miR-516a-3p
- hsa-miR-3136-5p
- hsa-miR-193b-3p
- hsa-miR-4330
- hsa-miR-26b-5p
- hsa-miR-548j-5p
- hsa-miR-335-3p
- hsa-miR-615-3p
- hsa-miR-134-5p
- hsa-miR-16-5p
- hsa-miR-3200-3p
- hsa-miR-5197-3p
- hsa-miR-140-3p
- hsa-miR-3118
- hsa-miR-331-3p
- hsa-miR-197-3p
- hsa-miR-876-5p
- hsa-miR-4513
- hsa-miR-548y
- hsa-miR-149-5p
- hsa-miR-6855-3p
- hsa-miR-4439
- hsa-miR-548aq-5p
- hsa-miR-8485
- hsa-miR-548d-5p
- hsa-miR-548am-5p
- hsa-miR-4257
- hsa-miR-498-5p
- hsa-miR-26a-5p
- hsa-miR-548ak
- hsa-miR-548ab
- hsa-miR-5003-3p
- hsa-miR-6876-5p
- hsa-miR-548bb-5p
- hsa-miR-1297
- hsa-miR-548ay-5p
- hsa-miR-214-3p
- hsa-miR-548ad-5p
- hsa-miR-1-3p
- hsa-miR-4789-3p
- hsa-miR-493-3p
- hsa-miR-603
- hsa-miR-30c-5p
- hsa-miR-218-5p
- hsa-miR-548as-5p
- hsa-miR-548b-5p
- hsa-miR-548c-5p
- hsa-miR-4465
- hsa-miR-7162-5p
- hsa-miR-6516-3p
- hsa-miR-329-3p
- hsa-miR-548w
- hsa-miR-548o-5p
- hsa-miR-200b-3p
- hsa-miR-548ae-5p
- hsa-miR-3167
- hsa-miR-324-5p
- hsa-miR-362-3p
- hsa-miR-6857-3p
- hsa-miR-516b-3p
- hsa-miR-6847-5p
- hsa-miR-548au-5p
- hsa-miR-548ar-5p
- hsa-miR-1304-3p
- hsa-miR-6513-3p
- hsa-miR-4476
- hsa-miR-125b-5p
- hsa-let-7g-5p
- hsa-miR-941
- hsa-miR-200c-3p
- hsa-miR-186-5p
- hsa-miR-744-5p
- hsa-miR-548a-5p
- hsa-miR-548i
- hsa-miR-548h-5p
- hsa-miR-559
